contractile fiber (GO:0043292)
Mus musculus, miEAA, GO Annotations indirect mature

microRNAs (24):
mmu-miR-149-5p, mmu-miR-181a-5p, mmu-miR-19b-3p, mmu-miR-1a-3p, mmu-miR-206-3p, mmu-miR-222-3p, mmu-miR-24-3p, mmu-miR-3105-5p, mmu-miR-324-3p, mmu-miR-329-5p, mmu-miR-345-3p, mmu-miR-3572-3p, mmu-miR-425-5p, mmu-miR-466f-3p, mmu-miR-466q, mmu-miR-467f, mmu-miR-669c-3p, mmu-miR-684, mmu-miR-7013-3p, mmu-miR-7214-5p, mmu-miR-7234-5p, mmu-miR-743a-3p, mmu-miR-743b-3p, mmu-miR-7b-5p
